# Metastatic malignant neoplasm to brain

Organism: Homo sapiens
Source: DisGeNET, all sources
Class: Neoplastic Process

Score 0.1 to 0.3 (14):
ALK, BRAF, EGFR, ERBB2, ESR1, KRAS, PIK3CA, PIK3CB, PIK3CD, PIK3CG, PTEN, SMS, CD274, RSS

Score below 0.1, mostly text-mined (378):
MAP2K7 TP53 VEGFA EGF MGMT PDCD1 ROS1 CXCR4 CEACAM5 ERBB3 GYPA MET RET SCLC1 EML4 BRCA1 CAV1 CD44 CTLA4 PGR CXCL12 STAT3 HSP90B1 AKT1 CTNNB1
KDR PLG S100B VCAM1 ADAM9 SMUG1 MIR330 ALB BCL2 CDKN2A MTOR LDHA MMP1 MMP9 STK11 NKX2-1 NR1I3 PLEKHA5 COL18A1 ST6GALNAC5 MIR145 APC AQP4 ARR3 AXL
BAX BDNF BID CASR CD34 CD74 CDH1 CDK4 CEACAM3 CEACAM7 CXADR DAP FGFR2 FOLH1 NRG1 IGF1 MIP MMP2 MMP14 NRAS PCDH7 SERPINA5 PRKAR1A PSG2 PTGS2
ROBO1 CCL7 SDC1 SNAI1 SPG7 AURKA ZEB1 TGFB1 CLDN5 SOCS1 TNFSF10 KLF4 SLIT2 ZEB2 TRIM13 ANGPTL4 TNFRSF12A MTDH AZIN2 GADL1 MIR10B MIR21 MIR378A MIR423 CXADRP1
ABL1 ABL2 ACOX1 ACTB ACTN4 ACVRL1 ADAM8 PARP1 AFP ANGPT2 ANXA1 AQP1 AR AREG AVP BARD1 BCL6 BMI1 BRCA2 BST2 CA1 CALCR CALR CD38 CD68
CDH2 CHEK1 CCR4 COL11A2 COX8A CLDN7 CREB1 CRP CSF2 CST3 CSTA CX3CR1 CYP19A1 DAPK1 DCX DNMT1 DNMT3A DSC2 DUSP6 DVL1 DVL3 S1PR3 EGR1 EPHA2 ELAVL2
ENO2 EPHB2 ERBB4 ERCC1 ETV1 EZH2 FABP7 FASN FGFR1 FGFR4 FHIT FOXC1 FOXO1 FLT1 FUT1 FUT4 GABPA GAD1 GAP43 GAS6 GBP1 GFAP GJA1 GLI2 GM2A
CXCR3 GRIA3 HAS2 HIF1A HK2 FOXA1 HP HSPG2 HTR2A HYAL1 IGFBP3 IGFBP6 IL2 IL6ST CXCL8 INHBC ITGB3 JAK2 KCNMA1 KIF5B KISS1 KIT KLC1 KRT13 L1CAM
LAMC2 LOX SMAD3 SMAD6 MAN1A1 MAPT MC1R MELTF MMP3 MMP7 MMP19 MSH2 MSN MST1R MT-CO2 MTTP MYC NEU1 NFE2L2 NGFR NOTCH1 NOTCH3 NRF1 NTRK1 PAEP
SERPINB2 PAX3 PDGFRB PDK1 SERPINI1 PKNOX1 PLK1 PPARG PPIA PRKCA MAPK1 PROX1 PTHLH PTX3 RAC1 RAD51 RAF1 RASA1 RPL17 RRAD RRM1 CCL2 CCL16 CCL17 SELE
MAP2K4 SLC2A3 SLC5A5 SLC6A8 SLPI SMARCA2 SPOCK1 SPP1 TAT TAFAZZIN TRBV20OR9-2 TERT TG TGFA TNF TOP1 TOP2A TPI1 TPM3 TPR CCT3 TTF1 USP4 XIST ZFP36
AXIN2 TAGLN2 TP63 CACNA1H TRPA1 CLDN1 USP14 ATG12 NEURL1 RPL23 NTN1 H6PD RGS6 RASSF2 MTSS1 RB1CC1 AKT3 HUWE1 LPAR6 MSLN TUBB3 CAP1 NES HPSE LILRB1
BTG3 MLLT11 TOPBP1 RASSF1 VASH1 ZHX2 VWA8 PLXND1 MLC1 SIRT1 PRAME MAPK8IP2 RASD2 SH3BP4 BRMS1 PTPN22 SGSM3 PDZRN4 FOXP3 HERC5 FZR1 IL23A GDE1 TLR9 UGT1A1
MARCHF1 ATG16L1 IMP3 IMPACT CCL28 CHPT1 ACKR3 AKR1B10 CEMIP UBL5 CLSPN MLST8 CYREN LPCAT1 DHDDS PDCD1LG2 MAP1LC3B QTRT1 ATG10 PCBD2 MRI1 BRMS1L MFSD2A CAVIN3 LYPD1
S100A16 SIK1 RASSF6 DDX53 SH3RF3 MALAT1 CASC15 MIR141 MIR143 MIR17 MIR197 MIR19A MIR95 MIR328 MIR375 MIR20B MIR504 MIR590 CCR2 MIR802 CD24 MIR1258 MIR4270 COMMD3-BMI1 MIR4428
MIR4480 SIK1B H3P10

UMLS: C0220650
